positive regulation of protein deacetylation
Homo sapiens, miEAA, miRPathDB GO Biological process mature

microRNAs (9):
hsa-miR-125a-5p hsa-miR-185-5p hsa-miR-205-5p hsa-miR-21-5p hsa-miR-29b-3p hsa-miR-30b-5p hsa-miR-378a-3p hsa-miR-422a hsa-miR-5587-3p
